# mRNA cap binding

Organism: Canis lupus familiaris
Source: Gene Ontology annotations
Aspect: molecular function
Evidence codes: IEA electronic annotation

Binding to a 7-methylguanosine (m7G) group or derivative located at the 5' end of an mRNA molecule.

Genes annotated directly (2):
- AGO2 (argonaute RISC catalytic component 2): enables, IEA
- EIF3D (eukaryotic translation initiation factor 3 subunit D): enables, IEA

Identifier: GO:0098808
Parent terms: is a RNA cap binding; is a mRNA binding
